Organism: Mus musculus
Source: MSigDB 2026.2.Mm, WikiPathways

Members (83):
- Mylk3 (myosin light chain kinase 3)
- Map2k2 (mitogen-activated protein kinase kinase 2)
- Nppa (natriuretic peptide type A)
- Il6st (interleukin 6 signal transducer)
- Nfatc4 (nuclear factor of activated T cells, cytoplasmic, calcineurin dependent 4)
- Tnf (tumor necrosis factor)
- Pik3cd (phosphatidylinositol-4,5-bisphosphate 3-kinase catalytic subunit delta)
- Dvl1 (dishevelled segment polarity protein 1)
- Calm1 (calmodulin 1)
- Igf1r (insulin-like growth factor I receptor)
- Map2k3 (mitogen-activated protein kinase kinase 3)
- Pik3r1 (phosphoinositide-3-kinase regulatory subunit 1)
- Nfkb1 (nuclear factor of kappa light polypeptide gene enhancer in B cells 1, p105)
- Mapk7 (mitogen-activated protein kinase 7)
- Rock2 (Rho-associated coiled-coil containing protein kinase 2)
- Mapk14 (mitogen-activated protein kinase 14)
- Fzd2 (frizzled class receptor 2)
- Cdk7 (cyclin dependent kinase 7)
- Mapk4 (mitogen-activated protein kinase 4)
- Camk2d (calcium/calmodulin-dependent protein kinase II, delta)
- Map2k6 (mitogen-activated protein kinase kinase 6)
- Rhoa (ras homolog family member A)
- Igf1 (insulin-like growth factor 1)
- Wnt3a (WNT family member 3A)
- Ikbke (inhibitor of kappaB kinase epsilon)
- Tgfb1 (transforming growth factor, beta 1)
- Gata4 (GATA binding protein 4)
- Mapk1 (mitogen-activated protein kinase 1)
- Map2k4 (mitogen-activated protein kinase kinase 4)
- Stat3 (signal transducer and activator of transcription 3)
- Map2k7 (mitogen-activated protein kinase kinase 7)
- Chuk (conserved helix-loop-helix ubiquitous kinase)
- Hdac4 (histone deacetylase 4)
- Gsk3b (glycogen synthase kinase 3 beta)
- Pik3cg (phosphatidylinositol-4,5-bisphosphate 3-kinase catalytic subunit gamma)
- Lrp6 (low density lipoprotein receptor-related protein 6)
- Fgfr2 (fibroblast growth factor receptor 2)
- Hdac5 (histone deacetylase 5)
- Eif2b5 (eukaryotic translation initiation factor 2B, subunit 5 epsilon)
- Mtor (mechanistic target of rapamycin kinase)
- Lif (leukemia inhibitory factor)
- Tab1 (TGF-beta activated kinase 1/MAP3K7 binding protein 1)
- Hdac9 (histone deacetylase 9)
- Prkg1 (protein kinase, cGMP-dependent, type I)
- Wnt5a (WNT family member 5A)
- Ikbkg (inhibitor of kappaB kinase gamma)
- Ikbkb (inhibitor of kappaB kinase beta)
- Pik3r2 (phosphoinositide-3-kinase regulatory subunit 2)
- Raf1 (Raf1 proto-oncogene, serine/threonine kinase)
- Map2k5 (mitogen-activated protein kinase kinase 5)
- Ctnnb1 (catenin beta 1)
- Map2k1 (mitogen-activated protein kinase kinase 1)
- Egf (epidermal growth factor)
- Pdpk1 (3-phosphoinositide dependent protein kinase 1)
- Mapk3 (mitogen-activated protein kinase 3)
- Plcb2 (phospholipase C, beta 2)
- Pla2g2a (phospholipase A2, group IIA (platelets, synovial fluid))
- Rock1 (Rho-associated coiled-coil containing protein kinase 1)
- Fgf2 (fibroblast growth factor 2)
- Nrg1 (neuregulin 1)
- Cish (cytokine inducible SH2-containing protein)
- Ppp3ca (protein phosphatase 3, catalytic subunit, alpha isoform)
- Rac1 (Rac family small GTPase 1)
- Ctf1 (cardiotrophin 1)
- Mapk8 (mitogen-activated protein kinase 8)
- Hdac7 (histone deacetylase 7)
- Prkcb (protein kinase C, beta)
- Pik3ca (phosphatidylinositol-4,5-bisphosphate 3-kinase catalytic subunit alpha)
- Akt1 (Akt serine/threonine kinase 1)
- Mylk (myosin, light polypeptide kinase)
- Nppb (natriuretic peptide type B)
- Myef2 (myelin basic protein expression factor 2, repressor)
- Pik3cb (phosphatidylinositol-4,5-bisphosphate 3-kinase catalytic subunit beta)
- Fzd1 (frizzled class receptor 1)
- Lrp5 (low density lipoprotein receptor-related protein 5)
- Pik3r3 (phosphoinositide-3-kinase regulatory subunit 3)
- Map3k14 (mitogen-activated protein kinase kinase kinase 14)
- Rcan1 (regulator of calcineurin 1)
- Cdk9 (cyclin dependent kinase 9)
- Agt (angiotensinogen)
- Edn1 (endothelin 1)
- Akt2 (Akt serine/threonine kinase 2)
- Ppp3cb (protein phosphatase 3, catalytic subunit, beta isoform)

Gene list: WP_MICRORNAS_IN_CARDIOMYOCYTE_HYPERTROPHY
MicroRNAs in cardiomyocyte hypertrophy
Exact source: WP1560
